Organism: Homo sapiens
Source: Enrichr library GWAS Catalog 2025
Set type: genes mapped to variants associated with a trait
Resource: https://www.ebi.ac.uk/gwas

Genes (16):
- SOCS2 (suppressor of cytokine signaling 2)
- INPP5E (inositol polyphosphate-5-phosphatase E)
- MRPS18A (mitochondrial ribosomal protein S18A)
- ERICH1 (glutamate rich 1)
- ENTR1 (endosome associated trafficking regulator 1)
- MAP3K14 (mitogen-activated protein kinase kinase kinase 14)
- MECOM (MDS1 and EVI1 complex locus)
- SNAPC4 (small nuclear RNA activating complex polypeptide 4)
- PMPCA (peptidase, mitochondrial processing subunit alpha)
- GPSM1 (G protein signaling modulator 1)
- TP73 (tumor protein p73)
- SGCZ (sarcoglycan zeta)
- HLA-DRB1 (major histocompatibility complex, class II, DR beta 1)
- HLA-DRB5 (major histocompatibility complex, class II, DR beta 5)
- CARD9 (caspase recruitment domain family member 9)
- DNLZ (DNL-type zinc finger)

Gene set: JOINT DAMAGE IN RHEUMATOID ARTHRITIS
